# RNAseq data from SDF-1 KO hearts with upregulated gene list

Organism: Homo sapiens
Source: Enrichr library Enrichr Users Contributed Lists 2020
Set type: gene lists contributed by users
Resource: https://maayanlab.cloud/Enrichr

Genes (80):
LAMC2, NOS1, KRT18, BCL2, TCEAL7, MYOT, CD300LB, COL26A1, GSDMA, ACTA1, GDF15, LMAN1L, CASQ1, ATP6V0A4, MYH7, ITGBL1, SYNDIG1, RRP12, CRLF1, RASGEF1A, CDH4, GAS2L3, NLRC3, FBN1, CDV3,
PTPRN, KLHL28, XIRP2, INHBA, UGP2, EMP1, CLIC5, DCT, ADAMTSL2, ADAMTS8, SCML4, DIO2, SVEP1, UCK2, RCAN1, COL5A2, THBS4, SORBS2, ANKRD2, PRNP, TPRN, VCAN, EDN3, VGLL2, FBLN2,
MYBPC2, BGN, GNAO1, ESM1, AHNAK2, CARHSP1, PCBD1, FSTL3, ANKRD45, KIF26B, COL4A4, COL8A1, SFRP2, ETV4, TNIP1, COL1A2, CCDC68, CNKSR1, AQP8, PDE8A, FGF6, CES5A, TNFRSF12A, COL4A1, POSTN,
ACE, HAUS8, CPXM2, ANXA1, CILP
